SPINK2 (Homo sapiens): relations recorded in curated interaction databases

SPINK2 interacts with ADAMTSL4 (IntAct/BioGRID) [PMID 25416956]; ATP6V1D (IntAct/BioGRID) [PMID 28514442]; CTTNBP2NL (IntAct/BioGRID) [PMID 28514442, 33961781]; DCAF15 (IntAct/BioGRID) [PMID 28514442, 33961781]; DMAC2L (IntAct/BioGRID) [PMID 28514442, 33961781]; GCHFR (IntAct/BioGRID) [PMID 28514442, 33961781]; GRN (IntAct) [PMID 32814053]; IDE (IntAct/BioGRID) [PMID 28514442, 33961781]; IKBIP (IntAct/BioGRID) [PMID 28514442]; KLK4 (IntAct) [PMID 31391482]; KRTAP10-3 (BioGRID) [PMID 25416956]; KRTAP5-9 (IntAct/BioGRID) [PMID 25416956]; MAPK8IP2 (IntAct/BioGRID) [PMID 25814554]; MIPEP (IntAct/BioGRID) [PMID 28514442, 33961781]; MOB4 (IntAct/BioGRID) [PMID 28514442, 33961781]; NOTCH2NLA (IntAct/BioGRID) [PMID 25416956]; NUDT8 (IntAct/BioGRID) [PMID 28514442, 33961781]; PDP2 (IntAct/BioGRID) [PMID 28514442, 33961781]; PITRM1 (BioGRID) [PMID 33961781]; PMPCA (IntAct/BioGRID) [PMID 28514442, 33961781]; PMPCB (IntAct/BioGRID) [PMID 28514442, 33961781]; PRTFDC1 (IntAct/BioGRID) [PMID 28514442]; RARRES1 (IntAct) [PMID 31886233]; RSPRY1 (IntAct/BioGRID) [PMID 28514442, 33961781]; STRIP1 (IntAct/BioGRID) [PMID 28514442, 33961781].
SPINK2 interacts with STRN (IntAct/BioGRID) [PMID 28514442, 33961781]; STRN3 (IntAct/BioGRID) [PMID 28514442]; STRN4 (IntAct/BioGRID) [PMID 28514442]; UBR1 (IntAct/BioGRID) [PMID 28514442, 33961781]; UBR2 (IntAct/BioGRID) [PMID 28514442, 33961781]; WFS1 (IntAct) [PMID 32814053].